GO term: RNA NAD-cap (NMN-forming) hydrolase activity
Species: Saccharomyces cerevisiae S288C
Database: Gene Ontology annotations
Description: Catalysis of the reaction: a 5'-end NAD+-phospho-ribonucleoside in mRNA + H2O = a 5'-end phospho-adenosine-phospho-ribonucleoside in mRNA + beta-nicotinamide D-ribonucleotide + 2 H+.
Identifier: GO:0110153
Parent terms: is a pyrophosphatase activity; is a catalytic activity, acting on RNA
Aspect: molecular function
Evidence codes: IEA electronic annotation; ISS sequence or structural similarity

Genes annotated directly (1):
- NPY1 (NAD(+) diphosphatase): enables, ISS; IEA
